Organism: Homo sapiens
Source: Probes & Drugs

Targets (4):
- AKT1 (AKT serine/threonine kinase 1): cellular pActivity 9.0
- AKT2 (AKT serine/threonine kinase 2): cellular pActivity 9.0
- AKT3 (AKT serine/threonine kinase 3): cellular pActivity 9.0
- PIK3CA (phosphatidylinositol-4,5-bisphosphate 3-kinase catalytic subunit alpha): inhibitor; biochemical pActivity 9.0

Compound: compound 17 [PMID: 38477582]
